# TERF1 (telomeric repeat binding factor 1)

Organism: Homo sapiens
Source: DoRothEA, low-confidence levels D and E
Confidence scale: A (highest, curated) to E (lowest, predicted from motifs or co-expression)

Confidence D, positive mode of regulation (487):
ABCA13 ABCB11 ABTB2 AC005220.3 AC007246.3 AC018647.3 ACOT7 ADAM22 ADORA2A ADRB1 AFF1 AGPAT3 AHCYL2 AHNAK AHRR AK9 AKAP13 ALDH1A2 AMBRA1 AMPD3 ANK3 ANKRD11 ANKRD28 ANKRD44 ANKS1B
ANO10 ANXA4 AOPEP APBB1IP ARHGAP10 ARHGAP15 ARHGAP24 ARHGAP25 ARHGAP26 ARHGEF28 ARHGEF3 ARHGEF37 ARID1B ARID5B ARL6IP5 ARMC9 ARSB ATG16L1 ATP8A1 ATXN7 AUTS2 BACH1 BACH2 BANK1 BBX
BCAR3 BCAS3 BCYRN1 BFSP2 C12orf42 CAB39 CACNA1D CACNB4 CAMKMT CAPZB CARM1 CBFA2T2 CBLB CCDC12 CCDC141 CCDC198 CCDC33 CCDC88C CCNY CDC42SE2 CDCA7L CDK14 CDS2 CDYL CELF1
CFAP54 CHD7 CHD9 CLEC16A CLIC5 CLMN CLNK CLVS1 CMIP CNTN4 COMMD1 CPNE4 CRACD CREB5 CRYBG1 CTD CTNNA1 CUX1 CYTH1 DAAM1 DAPK2 DDHD1 DDX10 DENND1A DENND2B
DENND3 DEPDC5 DGKG DGLUCY DLGAP1 DLGAP4 DNAH11 DNMBP DOCK10 DOCK2 DPF3 DST DTNB DTNBP1 DUSP10 DUSP16 DUSP22 DZIP1L EBF1 ECE1 EEIG1 EFNA5 EGLN3 EGR2 EIF4G3
ELMO1 ENTPD1 EPHB1 ERC1 ETS1 ETV6 EVL EXOC4 EXT1 FAM107B FAM78A FARP2 FBXW11 FCHSD2 FGD3 FGD4 FGGY FHAD1 FHOD3 FLNB FNBP1 FNDC3B FNIP2 FOXK1 FOXN3
FOXP1 FRMD4B FRMPD2 FRYL FTO G3BP2 GALNT10 GALNT2 GARNL3 GAS7 GATAD2A GFOD1 GLIS3 GMDS GNB1 GNG2 GPD2 GPR141 GRAMD1B GRAMD2B GRIK4 GRM8 GSAP GSE1 HBS1L
HDAC9 HECW2 HERC3 HIPK2 HIVEP1 HIVEP2 HIVEP3 HK1 HMGB1 IKZF1 INPP4A INPP5A INPP5B INPP5D IPCEF1 IPO7 IQGAP2 IQSEC1 IRF4 ITPKB ITPR1 ITPR2 JADE1 JMJD1C KAT6B
KCNMA1 KCNN3 KDM2A KDM2B KDM4C KIAA0513 KIAA1217 KSR1 LAMA3 LARGE1 LDLR LIMD1 LIMS1 LINC LINC00298 LINC00299 LINC00511 LINC00578 LINC00649 LINC01588 LINC01816 LITAF LRBA LRCH1 LRRFIP1
LYN MACF1 MACROD2 MAD1L1 MAGI2 MAP2 MAP3K13 MAP3K5 MAP3K8 MAP4 MAPKAP1 MARCHF1 MAST2 MBNL1 MBP MCTP1 ME2 MEF2C MET METTL8 MGAT5 MICAL3 MIDEAS MIPEP MIR548P
MPZL1 MRTFA MSI2 MTA3 MTHFD1L MTRES1 MTSS1 MUSK MYCBP2 MYH9 MYLK3 MYO9B NBAS NCALD NCK2 NCOA2 NCOA7 NDST1 NDUFAF6 NEDD4L NEDD9 NEK6 NEK7 NFATC2 NFIA
NOD1 NPAS3 NRCAM NRXN1 NUP210 NVL OACYLP ODCP OSBPL10 OSBPL3 OXR1 PACS1 PACSIN2 PALM2AKAP2 PAM PARD3 PARD6G PARVB PBX3 PCAT29 PCBP1 PDE1C PDE4B PDE4D PDLIM1
PDZD2 PEAK1 PEX5L PIK3AP1 PIK3C3 PIK3R1 PIP4K2A PLA2G4A PLCG2 PLD1 PLEKHA2 PLXDC1 PLXNC1 POLR1A POU2F2 PPP2R2A PPP2R5C PPTC7 PRDM2 PRDM5 PREP PREX1 PRKCB PRKCE PRKCH
PRPF31 PRR5L PSD3 PTK2B PTP4A2 PTPN13 PVT1 QTMAN R3HDM1 RAB11FIP1 RAB31 RABGAP1L RAD51B RALGPS1 RAP1GAP2 RAPGEF1 RAPGEF5 RAPGEF6 RASA3 RASGRP3 RASSF5 RBM33 RBM47 RBMS3 RBPJ
RCAN3 RERE RFFL RFTN1 RFX3 RGS3 RGS9 RHOH RIC1 RIN3 RN7SKP226 RN7SL499P RNA5SP69 ROR2 RPS6KA2 RPS6KC1 RPTOR RREB1 RTN4 RUNX1 RYR1 RYR3 SAMD12 SAMSN1 SCML4
SEC24D SEMA4D SEPTIN9 SESTD1 SETD2 SEZ6L SFMBT1 SGK1 SGMS1 SHROOM3 SIAH1 SIPA1L1 SIPA1L3 SLAIN1 SLC1A2 SLC35D4 SLC37A1 SLC39A11 SLC44A1 SLC7A7 SLC8A1 SMAD3 SMARCA2 SMARCA4 SMARCC1
SMG6 SND1 SNX24 SNX25 SORBS2 SORCS1 SORL1 SORT1 SP140 SPATA13 SPATA21 SPECC1L SPTBN1 SREBF2 SRPK2 ST3GAL2 ST6GAL1 STAMBPL1 STARD13 STAT3 STIM1 STIM2 STK10 STRBP SUB1
SUSD6 SYNE2 TACC1 TBC1D14 TBC1D2B TBC1D4 TCF12 TCTN1 TEC TENM4 THADA THEMIS2 TIAM2 TJP2 TLN2 TMCC1 TMEM117 TMEM131 TMEM131L TMEM40 TNFAIP8 TNKS TNRC6B TNS1 TPD52
TPK1 TPRG1 TRAF3IP3 TRAK1 TRAPPC9 TRIO TTC39C TTLL5 UBE2E2 UBE2H UBR5 UQCC1 USP24 USP4 USP6NL USP7 UST UTRN VAV2 VGLL4 VMP1 VOPP1 VPS13D VPS41 WAC
WDFY1 WWP2 XYLT1 ZBTB20 ZBTB38 ZDHHC14 ZFAT ZNF365 ZNF407 ZNF532 ZNRF1 ZPLD1
